# 500 genes up-regulated by MHV-A59 in murine spleen cells from GSE146074 3d

Organism: Mus musculus
Source: Enrichr library COVID-19 Related Gene Sets 2021
Set type: gene sets from coronavirus studies: infection signatures, host interactors and screen hits
Resource: https://maayanlab.cloud/covid19/

Genes (421):
Actb, Actg1, Actr2, Adar, Aif1, Akr1a1, Akt1, Anp32b, Arap1, Arf5, Arhgap17, Arhgap30, Arhgdib, Arl6ip1, Arpc1b, Arpc2, Atp1a1, Atp6v1g1, Atrx, B2m, Bank1, Baz1b, Bgn, Bin2, Birc6,
Blnk, Bst2, Btf3, Btla, Bzw1, C1qa, C1qb, C1qc, C3, C4b, Calm1, Calr, Canx, Capza1, Capza2, Casp8, Ccnd2, Ccnl1, Cct2, Cct3, Cct4, Cct5, Cct6a, Cct7, Cct8,
Cd164, Cd274, Cd38, Cd47, Cd52, Cd53, Cd5l, Cd79b, Cfb, Cfl1, Cfp, Cggbp1, Chmp4b, Clec2d, Clic1, Clic4, Cltc, Cntrl, Coch, Col1a1, Col3a1, Col4a1, Coro1b, Cox5a, Cox6b1,
Csde1, Csrp1, Cst3, Ctsb, Ctsc, Ctsd, Ctss, Ctsz, Cxcl13, Cyba, Cybb, Cyfip2, Daxx, Dazap2, Ddx21, Ddx24, Cr2, Dek, Dhx58, Dhx9, Dnaja1, Dock10, Dock2, Dstn, Dtx3l,
Dync1h1, Eef1g, Eif2ak2, Eif3a, Eif3b, Eif3c, Eif3e, Eif3m, Eif4a1, Eif4g1, Eif4g2, Eif5a, Eno1, Epsti1, Etnk1, Evi2b, Evl, Fam111a, Fbl, Fcer1g, Fcmr, Fcrl1, Fermt3, Filip1l, Fkbp4,
Fnbp4, Fth1, Gapdh, Gbp2, Gbp3, Gbp4, Gbp6, Gbp7, Gdi2, Gimap4, Gimap6, Gna13, Gns, Gpbp1, Grn, Gsdmd, Hck, Hcls1, Hdgf, Helz2, Herc6, Hint1, Hk3, Hmgb2, Hnrnpa1,
Hnrnpa2b1, Hnrnpa3, Hnrnpab, Hnrnpf, Hsp90aa1, Hsp90ab1, Hsp90b1, Hspa4, Hspa5, Hspa8, Hspa9, Hspd1, Hspe1, Hyou1, Idh3b, Ifi35, Ifit1, Ifit2, Ifit3, Ifitm3, Ik, Il10ra, Il2rg, Ilrun, Impdh2,
Iqgap1, Irf1, Irf7, Irf8, Isg15, Itgal, Itgb2, Itm2b, Itpr1, Kat6a, Kif5b, Lamp1, Laptm4a, Larp1, Lax1, Ldha, Lgmn, Lrrk2, Ly6e, Lyn, M6pr, Map2k1, Mapkapk2, Mat2a, Mbnl1,
Mdh2, Mfge8, Mki67, Mob1a, Mpeg1, Ms4a1, Msn, Psap, Mtpn, Mvp, Mx1, Mybbp1a, Mycbp2, Myo1f, Nap1l1, Ncf1, Ndufb7, Nlrc5, Nme2, Nono, Nop56, Npc2, Npm1, Cnp, Nrros,
Nucks1, Nucleolin, Nufip2, Nup210, Oas2, Oas3, Ogfr, P4hb, Pa2g4, Papola, Parp14, Parp9, Pax5, Pcnp, Pdia3, Pdia4, Pdia6, Pfn1, Pgk1, Phip, Pik3ap1, Pkm, Plac8, Plcg2, Pld4,
Plek, Pml, Pnrc2, Pou2af1, Ppia, Ppib, Ppp1r12a, Ppp1r12c, Prkcd, Prrc2c, Cap1, Psma1, Psma7, Psmb10, Psmb6, Psmb8, Psmd2, Psme1, Psme2, Ptbp3, Ptges3, Ptma, Ptpn1, Ptpn22, Ptpn6,
Ptprc, Ranbp2, Rap1a, Rap1b, Rhoa, Rigi, Rnf114, Rnf213, Rock1, Rpl11, Rpl12, Rpl14, Rpl19, Rpl21, Rpl23, Rpl23a, Rpl24, Rpl26, Rpl27, Rpl27a, Rpl28, Rpl29, Rpl31, Rpl32, Rpl34,
Rpl35a, Rpl36, Rpl39, Rpl4, Rpl6, Rpl7a, Rpl9, Rplp0, Rps11, Rps17, Rps18, Rps20, Rps23, Rps24, Rps25, Rps27, Rps7, Rrbp1, Rsad2, Rsl24d1, S100a9, Samd9l, Samhd1, Sat1, Sdc3,
Sdc4, Sdhd, Sec61a1, Selenot, Sell, Sem1, Sla, Serinc3, Serp1, Set, Setd2, Sf3b1, Sf3b3, Sh3bgrl3, Shisa5, Sirpa, Slc25a3, Slc25a5, Slfn5, Smc4, Smchd1, Smg1, Snrpb, Snx2, Snx5,
Sp100, Sp110, Sp140, Sparc, Sptbn1, Srgn, Ssb, Ssr3, Ssrp1, Stag2, Stat1, Stat2, Stip1, Sumo1, Sumo2, Szrd1, Tagln2, Taldo1, Tap1, Tap2, Tapbp, Tcirg1, Tcp1, Tgfbi, Tgm2,
Themis2, Tln1, Tmed2, Tmed9, Tmem123, Tnfrsf13c, Tnfrsf14, Top2a, Lcp1, Tpm3, Tpm4, Tpr, Trafd1, Tram1, Trim25, Trip12, Tuba1b, Tubb4b, Tut4, Tyrobp, U2af1, Uba1, Uba7, Ubb, Ubc,
Ubr4, Unc93b1, Usf1, Usp18, Usp25, Vasp, Vcp, Vim, Wdr1, Wnk1, Xbp1, Xrn2, Ybx1, Ywhag, Ywhaz, Zbp1, Zc3h15, Zc3h7a, Zc3hav1, Zfp36l2, Znfx1

Study: GSE146074
